Organism: Rattus norvegicus
Source: Rat Genome Database disease ontology annotations
Evidence codes: ISO sequence orthology; ISS sequence or structural similarity

Genes annotated directly (1):
- Mafb (MAF bZIP transcription factor B): ISO from OMIM; ISO from ClinVar PMID:20436469; ISS from MouseDO

Disease: multicentric carpotarsal osteolysis syndrome
A syndrome characterized by progressive loss of bone, typically involving the carpal and tarsal bones, and in many cases chronic renal failure that has material basis in heterozygous mutation in the MAFB gene on chromosome 20q12.
Identifier: DOID:0111534
Synonyms: hereditary osteolysis of carpal bones with or without nephropathy; idiopathic multicentric osteolysis with or without nephropathy; MCTO; multicentric carpo-tarsal osteolysis with or without nephropathy; multicentric osteolysis, autosomal dominant; multicentric osteolysis nephropathy
Parent terms: is a autosomal dominant disease; is a syndrome; is a Osteolysis Hereditary Multicentric
